Organism: Gallus gallus
Source: Gene Ontology annotations
Aspect: biological process
Evidence codes: IEA electronic annotation

Genes annotated directly (1):
- WNK4 (WNK lysine deficient protein kinase 4): involved in, IEA

GO term: aldosterone secretion
The regulated release of aldosterone into the circulatory system. Aldosterone is a pregnane-based steroid hormone produced by the outer-section (zona glomerulosa) of the adrenal cortex in the adrenal gland, and acts on the distal tubules and collecting ducts of the kidney to cause the conservation of sodium, secretion of potassium, increased water retention, and increased blood pressure. The overall effect of aldosterone is to increase reabsorption of ions and water in the kidney.
Identifier: GO:0035932
Parent terms: is a organic hydroxy compound transport; is a mineralocorticoid secretion
